microRNA set: GO0043194 axon initial segment
Species: Mus musculus
Database: miEAA, miRWalk GO mature

microRNAs (21):
- mmu-let-7b-5p
- mmu-miR-136-5p
- mmu-miR-145a-5p
- mmu-miR-149-5p
- mmu-miR-15a-5p
- mmu-miR-17-5p
- mmu-miR-181a-5p
- mmu-miR-223-3p
- mmu-miR-24-3p
- mmu-miR-26a-5p
- mmu-miR-297a-5p
- mmu-miR-30e-5p
- mmu-miR-340-5p
- mmu-miR-34b-5p
- mmu-miR-362-5p
- mmu-miR-425-5p
- mmu-miR-451a
- mmu-miR-541-5p
- mmu-miR-758-3p
- mmu-miR-7b-5p
- mmu-miR-9-5p
